# phagosome-lysosome fusion

Organism: Homo sapiens
Source: Harmonizome dataset GO Biological Process Annotations 2025
Set type: biological process
Association: gene-biological process associations from curated gene annotations
Measurement: association by literature curation

The creation of a phagolysosome from a phagosome and a lysosome. (Gene Ontology, GO_0090385)

Genes (12):
ARL8B CLN3 PIKFYVE PLA2G5 RAB20 RAB34 RAB39A RAB7A RAB7B SYT7 VIPAS39 VPS33B

Link: http://amigo.geneontology.org/amigo/term/GO:0090385
